Gene list: protein polymerization
Species: Homo sapiens
Database: Harmonizome dataset GO Biological Process Annotations 2023
Description: The process of creating protein polymers, compounds composed of a large number of component monomers; polymeric proteins may be made up of different or identical monomers. Polymerization occurs by the addition of extra monomers to an existing poly- or oligomeric protein. (Gene Ontology, GO_0051258)
Link: http://amigo.geneontology.org/amigo/term/GO_0051258
Set type: biological process
Association: gene-biological process associations from curated gene annotations
Measurement: association by literature curation

Genes (64):
- UBE2K (ubiquitin conjugating enzyme E2 K)
- WASHC5 (WASH complex subunit 5)
- MAPT (microtubule associated protein tau)
- FGA (fibrinogen alpha chain)
- CORO7 (coronin 7)
- TRIM32 (tripartite motif containing 32)
- PRKN (parkin RBR E3 ubiquitin protein ligase)
- CATIP (ciliogenesis associated TTC17 interacting protein)
- WASL (WASP like actin nucleation promoting factor)
- TRIM6 (tripartite motif containing 6)
- JAK2 (Janus kinase 2)
- FAM107A (family with sequence similarity 107 member A)
- MSRB2 (methionine sulfoxide reductase B2)
- DIAPH3 (diaphanous related formin 3)
- PIN1 (peptidylprolyl cis/trans isomerase, NIMA-interacting 1)
- SPIRE1 (spire type actin nucleation factor 1)
- CHMP4A (charged multivesicular body protein 4A)
- COBL (cordon-bleu WH2 repeat protein)
- CASQ2 (calsequestrin 2)
- WASF3 (WASP family member 3)
- ARHGAP6 (Rho GTPase activating protein 6)
- TTC17 (tetratricopeptide repeat domain 17)
- AIF1 (allograft inflammatory factor 1)
- HDGFL3 (HDGF like 3)
- FGG (fibrinogen gamma chain)
- UBE2C (ubiquitin conjugating enzyme E2 C)
- MICALL2 (MICAL like 2)
- TRPV4 (transient receptor potential cation channel subfamily V member 4)
- ANG (angiogenin)
- PREX1 (phosphatidylinositol-3,4,5-trisphosphate dependent Rac exchange factor 1)
- MID1IP1 (MID1 interacting protein 1)
- ZNF207 (zinc finger protein 207)
- WASF1 (WASP family member 1)
- CHMP3 (charged multivesicular body protein 3)
- CASQ1 (calsequestrin 1)
- RAC1 (Rac family small GTPase 1)
- DIAPH2 (diaphanous related formin 2)
- GPX4 (glutathione peroxidase 4)
- SPIRE2 (spire type actin nucleation factor 2)
- CKAP5 (cytoskeleton associated protein 5)
- UBE2S (ubiquitin conjugating enzyme E2 S)
- WASHC3 (WASH complex subunit 3)
- KRT5 (keratin 5)
- GSN (gelsolin)
- WAS (WASP actin nucleation promoting factor)
- FGB (fibrinogen beta chain)
- FHDC1 (FH2 domain containing 1)
- TPPP2 (tubulin polymerization promoting protein family member 2)
- FGF13 (fibroblast growth factor 13)
- MAP4 (microtubule associated protein 4)
- MAP7D3 (MAP7 domain containing 3)
- DIAPH1 (diaphanous related formin 1)
- CPAP (centrosome assembly and centriole elongation protein)
- PSTPIP2 (proline-serine-threonine phosphatase interacting protein 2)
- ARL6 (ARF like GTPase 6)
- TPPP (tubulin polymerization promoting protein)
- PSTPIP1 (proline-serine-threonine phosphatase interacting protein 1)
- RNF135 (ring finger protein 135)
- CHMP2A (charged multivesicular body protein 2A)
- INF2 (inverted formin 2)
- MSRB1 (methionine sulfoxide reductase B1)
- VIL1 (villin 1)
- GAS7 (growth arrest specific 7)
- TPPP3 (tubulin polymerization promoting protein family member 3)
